NAD-dependent histone deacetylase activity (GO:0017136)
Homo sapiens, miEAA, GO Annotations indirect mature

microRNAs (52):
- hsa-miR-6499-3p
- hsa-miR-9-5p
- hsa-miR-449a
- hsa-miR-455-3p
- hsa-miR-1247-3p
- hsa-miR-449b-5p
- hsa-miR-217-5p
- hsa-miR-4474-5p
- hsa-miR-181c-5p
- hsa-miR-6771-3p
- hsa-miR-124-3p
- hsa-miR-7-5p
- hsa-miR-92a-3p
- hsa-miR-192-5p
- hsa-miR-34a-5p
- hsa-miR-204-5p
- hsa-miR-200c-3p
- hsa-miR-155-3p
- hsa-miR-29c-3p
- hsa-miR-421
- hsa-miR-302a-5p
- hsa-miR-128-3p
- hsa-miR-221-3p
- hsa-miR-520c-3p
- hsa-let-7c-5p
- hsa-miR-142-5p
- hsa-miR-558
- hsa-miR-21-5p
- hsa-miR-495-5p
- hsa-miR-34a-3p
- hsa-miR-4487
- hsa-miR-331-3p
- hsa-miR-199b-5p
- hsa-miR-181a-5p
- hsa-miR-543
- hsa-miR-216a-5p
- hsa-miR-132-3p
- hsa-miR-218-5p
- hsa-miR-126-3p
- hsa-miR-215-5p
- hsa-miR-373-3p
- hsa-miR-3160-3p
- hsa-miR-199a-5p
- hsa-miR-155-5p
- hsa-miR-181b-5p
- hsa-miR-23b-3p
- hsa-miR-138-5p
- hsa-miR-6516-5p
- hsa-miR-133b
- hsa-miR-548at-5p
- hsa-miR-22-3p
- hsa-miR-5694
